Organism: Mus musculus
Source: Gene Ontology annotations
Aspect: biological process
Evidence codes: IBA biological aspect of ancestor; IDA direct assay; IEA electronic annotation; ISO sequence orthology; ISS sequence or structural similarity

Genes annotated directly (16):
- Brme1 (break repair meiotic recombinase recruitment factor 1): involved in, IDA (part of reciprocal meiotic recombination) PMID:32345962; IDA PMID:32460033; IDA PMID:32463460
- Cyren (cell cycle regulator of NHEJ): involved in, IDA PMID:30017584
- H2ax (H2A.X variant histone): acts upstream of or within, ISO | involved in, IEA; ISO
- Htatsf1 (HIV TAT specific factor 1): involved in, ISS; IBA; IEA; ISO
- Iffo1 (intermediate filament family orphan 1): involved in, ISO
- Mdc1 (mediator of DNA damage checkpoint 1): acts upstream of or within, ISO | involved in, ISS; ISO
- Nbn (nibrin): involved in, ISS; IEA; ISO
- Rad17 (RAD17 checkpoint clamp loader component): involved in, ISS; IEA; ISO
- Rhno1 (RAD9-HUS1-RAD1 interacting nuclear orphan 1): involved in, ISS; ISO
- Rpa1 (replication protein A1): acts upstream of or within, ISO | involved in, IEA; ISO
- Sirt6 (sirtuin 6): acts upstream of or within, ISO | involved in, IEA; ISO
- Slf1 (SMC5-SMC6 complex localization factor 1): involved in, ISS; IBA; IEA; ISO
- Slf2 (SMC5-SMC6 complex localization factor 2): involved in, ISS; IBA; ISO
- Topbp1 (topoisomerase (DNA) II binding protein 1): involved in, IEA; ISO
- Trp53bp1 (transformation related protein 53 binding protein 1): involved in, IEA; ISO
- Xrcc4 (X-ray repair complementing 4): involved in, ISS; ISO

Genes annotated directly: acts upstream of or within, ISO (10):
- Atm (ataxia telangiectasia mutated)
- Atr (ataxia telangiectasia and Rad3 related)
- Cdk1 (cyclin dependent kinase 1)
- Kat5 (K(lysine) acetyltransferase 5)
- Mapk8 (mitogen-activated protein kinase 8)
- Parp1 (poly (ADP-ribose) polymerase family, member 1)
- Parp3 (poly (ADP-ribose) polymerase family, member 3)
- Plk1 (polo like kinase 1)
- Rnf8 (ring finger protein 8)
- Skp2 (S-phase kinase-associated protein 2)

GO term: protein localization to site of double-strand break
Any process in which a protein is transported to, or maintained at, a region of a chromosome at which a DNA double-strand break has occurred.
Identifier: GO:1990166
Synonyms: protein localisation to site of double-strand break; protein localization to double-strand break site; protein localization to site of DSB
Parent terms: is a protein localization to chromosome
